Organism: Homo sapiens
Source: Enrichr library ARCHS4 TFs Coexp
Set type: genes whose expression correlates most with the named gene across public RNA-seq samples
Resource: http://amp.pharm.mssm.edu/archs4

Genes (299):
AC008565.1, AC083899.3, AC141586.5, ACOT11, ADAM28, ADGRE4P, ADNP, AHSA2P, AIMP1P1, AIRE, AKNA, AKR1B10P2, AL023875.1, ALPK1, AMD1P4, AMY2B, ANAPC4, ANGPT4, ANKRD10, ANKRD20A11P, ANKRD20A7P, ANKRD26, AP000347.2, APOOP5, ARHGAP30,
ARHGAP4, ARHGEF1, ARID2, ARL17A, ARL17B, ATAD5, ATP2A3, ATP5MGP4, BCL2L2-PABPN1, BNIP3P26, BRCA1, BST1, C10orf143, C16orf54, C2orf92, C6orf141, C9orf43, CABLES2, CABP4, CARD11, CARM1LP, CASP8, CCDC162P, CCDC200, CCDC88B,
CCNL2, CD37, CD53, CDADC1, CDC42SE1, CDCA8, CEP290, CEP295NL, CFAP73, CHD2, CHRNA2, CIBAR1P2, CIITA, CLASRP, COPS6, CTC-412M14.5, CTCF, CXCR4, CYB561A3, DCTN6, DDX12P, DDX51, DEF6, DENND1C, DHX36,
DIP2A, DNAAF6, DNHD1, DPEP2, EFCAB3, ELMOD3, EMX1, EPHA3, EVL, F2RL3, FAM216A, FAM90A11, FCMR, FCRL1, FCRL2, FCRL3, FGD2, FGD3, FGFR3, FIG4, FNBP4, FOXN3, FRRS1, GAPDHP55, GDNF,
GLYATL1P1, GLYATL1P2, GOLGA2P9, GOLGA4, GOLGA8A, GPR152, GRK3, GUSBP5, H2BC21, HAUS3, HCG4P11, HDAC9, HSH2D, IGHMBP2, ING5, INTS6L, KCNH7, KCNJ14, KDM3A, KDM5A, KLHDC1, KMT2C, LBHD1, LIMD2, LRRC37A7P,
LUZP2, MARCHF9, MARK2, MCCC1, MDM4, MMACHC, MN1, MORC2, MRPL22, MRPS17P1, MRPS21P8, MSH5, MTARC1, MTCO2P19, MTMR9LP, MTND4P32, MYL10, NDE1P2, NEK1, NEUROG2, NIBAN3, NLRC3, NLRC5, NUGGC, NUSAP1,
ODF2L, OGT, OR7D2, OTUD6A, OVOS2P, P2RX7, PABPC1P11, PAN2, PARP15, PARVG, PAXBP1, PBOV1, PCDHB13, PCF11, PDCD6IPP1, PDXDC2P, PGBD1, PIK3CD, PILRB, PLA2G6, PLEKHM1P1, PMS2CL, POLHP1, PPP1R8P1, PRIMA1,
PRORSD1P, PSD4, PTPN18, PTPN22, PUM1, PXYLP1, RAB44, RAD52, RASAL3, RASGRP2, RBL2, RBM6, RCSD1, REC8, RGPD5, RIPOR2, RNF125, RNPC3, ROR2, RP11-119H12.4, RP11-1264N5.1, RP11-153M7.3, RP11-193H5.8, RP11-266K4.1, RP11-357G3.2,
RP11-386I23.1, RP11-420K14.1, RP11-437B10.1, RP11-447H19.3, RP11-466G12.2, RP11-484L7.2, RP11-492I2.1, RP11-52B19.1, RP11-551L14.8, RP11-564A8.8, RP11-578F21.2, RP11-599J14.2, RP11-624J6.2, RP11-631M6.2, RP11-704M14.2, RP11-726G1.1, RP11-749H20.3, RP11-956J14.2, RP4-673D20.3, RP4-765C7.2, RPL17P40, RPL9P30, RPP38, RPS23P10, RPS26P21,
RPUSD4, RRP8, SAFB2, SCAF11, SCAI, SCIMP, SEC14L3, SELL, SEMA3A, SF3B1, SH2D6, SHPRH, SIGLEC10, SLC15A5, SLC25A28, SLC35B3, SLC6A12, SLC71A3P, SLC9C2, SLFN12L, SMC6, SNX29P2, SOX6, SPACA7, SPATA46,
SRSF7, STAG3L2, STK31, STX18, STXBP6, SYNGAP1, SYTL1, TARS3, TBC1D10C, TBC1D27P, TBC1D2B, TEFM, THAP10, TIMMDC1, TMC8, TMEM239, TMPRSS11BNL, TRAF3IP3, TRPV3, TSEN2, TSTD2, TTC33, TTLL3, TUBGCP6, TXNIP,
UGT2A1, UNC5D, UQCRHL, USHBP1, UTP20, VCF1, XRCC2, YWHAZP2, ZDHHC14, ZNF100, ZNF101, ZNF276, ZNF337, ZNF432, ZNF558, ZNF583, ZNF594, ZNF609, ZNF66, ZNF660, ZNF79, ZNF800, ZNF83, ZSCAN30

Gene set: ZNF266 human tf ARCHS4 coexpression
